# PMC9414743-NIHMS1797327-supplement-7.xlsx-Overlap Genes-enza Dn Tp53 Up

Organism: Homo sapiens
Source: Enrichr library Rummagene signatures
Set type: gene sets mined from supplementary tables of open-access papers
Resource: https://rummagene.com/

Labelled up (195):
PSCA, TNFRSF10C, ZNF217, SLC30A7, SLC35G1, SPSB1, BAG3, SLC3A2, CCND3, MAFG, AKR1B1, CYP4F11, SHROOM3, GSK3B, POLH, UBE2K, FYRD1, MRPS18A, WHAMM, ANKRD17, NFIC, TMED9, GCLM, MMD, DEK,
AGPAT5, APOL4, SEC24A, LSG1, ACSBG1, H2BC13, ATP10A, MTMR11, CADPS2, MGAT1, DCP1A, EHD4, ITPKC, AKR1B15, KCNK1, TRDN, SLC16A3, H1-4, MYB, LRG1, NCOR1, MAP7D1, TNFRSF10D, DDX27, RELT,
DNM2, SLC5A6, FGFR3, TNFRSF21, VDR, TRAPPC14, CEP85, ADAMTS17, NFKBIA, RUNX2, IRS1, CKMT2, HSPH1, OSBPL10, DAGLB, PLA2G7, TXNRD1, LRRC8A, IL15, S100A14, HK1, PPP2R2D, LIMCH1, CRYAB, KLK1,
RASL11A, HYDIN, FRMD8, GCG, ZIK1, H2BC26, TRAF2, MYO9B, GPR158, TNFRSF10B, TMEM37, MFSD2A, ST6GAL1, AOC2, CYP4F2, IMPA2, PGLYRP2, DPP4, TNFRSF10A, SFN, CYP4F12, SNCG, STK39, SPPL2A, KLF4,
MLYCD, G6PD, OPA1, APOL2, RBM24, MMP15, TOR1AIP2, MPHOSPH9, ITPR3, ADAM23, FTH1, GPR107, ST6GALNAC4, ETS2, CCL2, CA12, APOL1, FRMD8P1, H1-2, AKR1B10, APOL3, ARHGAP26, DRAM1, SLPI, CASP7,
MICALL1, GPRIN1, PLEKHA8, PGC, CBR1, UGDH, ABCC1, KPNA3, SLC38A1, HTATIP2, GAN, SERINC2, LRRC59, CDR2L, ICOSLG, BAK1, ANKRD29, STX1A, BLVRB, MMP13, NFKBIE, NPLOC4, PDZD8, VSIG10L, JAM3,
LARP4, LYSMD3, FCGR2A, PPP1R15B, CNN2, MYL9, MLX, EIF1AD, TGIF1, PRORP, TEAD3, TRAF3, WIPI1, BRINP1, AZGP1, BCL3, KRT80, SMIM13, CCDC40, INF2, NFKB2, SDC1, NPC1, HMOX1, PHETA1,
PUSL1, NDRG4, GPX2, RHBDF2, EGF, CBX2, SCARA3, SEC13, ARF4, PPP6R1, HSD17B6, MAPK8IP2, TNS4, TUBD1, PLEKHA8P1, ASPH, HTRA3, MFN1, KRAS, NUFIP2

Study: PMC9414743
